Set: triple dominant group
Species: Homo sapiens
Database: Enrichr library Enrichr Users Contributed Lists 2020
Set type: gene lists contributed by users
Resource: https://maayanlab.cloud/Enrichr

Genes (173):
BIRC5, IL10, MAP3K7, CTSB, IL23A, HSH2D, ATF4, GNAS, COL3A1, CA9, GZMB, CCL2, CXCL1, CCL3, BLM, CD163, BID, IL1RAP, STAT1, IFIT2, HSPB1, TLR2, BCL2L1, MAP2K6, IGFBP2,
RIPK2, PRDX1, PARP1, MAFG, HMGN1, CREB1, TLR7, SQSTM1, STAT3, PDGFB, IL15, MAPKAPK5, IGFBP7, CXCR4, IRF5, PTGS1, MMP9, IL7, FTH1, RAC1, SERPINE1, MYD88, CXCL10, PIGF, IL1B,
HLA-DRB3, IFI44, GREM1, CXCL5, TREM2, NOD2, MKNK1, SHC1, ITGB3, LTB, PTGER2, AKT1, GADD45A, MX1, HIF1A, COL1A2, LEAP2, BECN1, LIMK1, CXCL2, ITGB8, TXNRD1, CXCL3, IFIT1, MAFK,
MAP2K4, TIMP1, IL11, CFB, GADD45G, PTGIR, MEF2A, TERT, IRF1, THBS1, CCL11, HLA-DRB4, MCL1, RPS6KA5, ITGB2, CCL3L3, RAD51, FANCC, ITGB6, SLC2A1, OASL, EDN1, CRP, ALOX5, INHBE,
MAPK8, HLA-DRB5, RELA, MX2, RAF1, ROCK2, IL13RA2, ATR, DKC1, TXN, ITGA3, TGIF1, CCL13, HMGB1, RELB, CXCL6, ELK1, CHEK2, RAD9A, PARN, HLA-DRB1, GCLM, IFIT3, IRF3, IL6R,
DAXX, CFL1, OAS2, KEAP1, MAP3K9, CCL18, TNFRSF11B, MIF, TRAF2, CHEK1, DDIT3, CEBPB, CSF1, LDHA, C2, CCL8, ATG5, TLR3, IL1RN, ATG3, TNF, IL6, CCL20, PLAUR, TRADD,
ITGB5, BCL6, SERPINH1, PRKG2, SNAI1, IRF7, IL10RB, CCL3L1, IFIT1B, TERF1, GZMH, LTB4R2, NOD1, SMAD6, STAT2, TLR9, PTK2, VEGFA, PDGFA, TGFBR1, SMAD7, IL18, PLAU
